Organism: Sus scrofa
Source: Gene Ontology annotations
Aspect: molecular function
Evidence codes: IBA biological aspect of ancestor

Genes annotated directly (1):
- UCN (urocortin): enables, IBA

GO term: histone deacetylase inhibitor activity
Binds to and stops, prevents or reduces the activity of histone deacetylase, which catalyzes of the removal of acetyl groups from histones, proteins complexed to DNA in chromatin and chromosomes.
Identifier: GO:0046811
Parent terms: is a enzyme inhibitor activity; is a histone deacetylase regulator activity
